regulation of nitrogen compound metabolic process
Homo sapiens, miEAA, miRPathDB GO Biological process mature

microRNAs (326):
hsa-miR-548d-3p, hsa-miR-6789-5p, hsa-miR-4447, hsa-miR-1179, hsa-miR-5011-5p, hsa-miR-223-3p, hsa-miR-31-3p, hsa-miR-507, hsa-miR-450b-5p, hsa-miR-889-3p, hsa-miR-6731-5p, hsa-miR-16-5p, hsa-miR-548aj-5p, hsa-miR-4720-3p, hsa-miR-34a-5p, hsa-miR-519a-3p, hsa-miR-32-5p, hsa-miR-5572, hsa-miR-29b-3p, hsa-miR-133b, hsa-miR-142-3p, hsa-miR-548at-5p, hsa-miR-30c-5p, hsa-miR-548e-5p, hsa-miR-184,
hsa-miR-548ah-3p, hsa-miR-495-3p, hsa-miR-8089, hsa-miR-6810-5p, hsa-miR-145-5p, hsa-miR-148a-3p, hsa-miR-4524a-5p, hsa-miR-425-3p, hsa-miR-98-3p, hsa-miR-125b-5p, hsa-miR-548z, hsa-miR-30a-5p, hsa-miR-6800-5p, hsa-miR-6838-5p, hsa-miR-548h-3p, hsa-miR-30d-5p, hsa-miR-543, hsa-miR-491-5p, hsa-miR-185-5p, hsa-miR-200a-5p, hsa-miR-143-3p, hsa-miR-128-3p, hsa-let-7f-1-3p, hsa-miR-423-5p, hsa-miR-425-5p,
hsa-miR-8085, hsa-miR-29a-3p, hsa-miR-20b-5p, hsa-miR-6756-5p, hsa-miR-6805-5p, hsa-miR-7-1-3p, hsa-miR-152-3p, hsa-miR-24-3p, hsa-miR-5692a, hsa-miR-22-3p, hsa-miR-6083, hsa-miR-4295, hsa-miR-218-5p, hsa-miR-6777-5p, hsa-miR-203a-5p, hsa-miR-4667-5p, hsa-miR-5688, hsa-miR-182-5p, hsa-miR-4723-5p, hsa-miR-548at-3p, hsa-miR-2110, hsa-miR-23a-3p, hsa-miR-101-3p, hsa-miR-548aa, hsa-miR-3925-3p,
hsa-miR-342-3p, hsa-miR-939-5p, hsa-miR-1468-3p, hsa-miR-6825-5p, hsa-miR-3191-5p, hsa-miR-541-5p, hsa-miR-6824-5p, hsa-miR-770-5p, hsa-miR-548t-5p, hsa-miR-6887-5p, hsa-miR-1255b-5p, hsa-miR-31-5p, hsa-miR-488-5p, hsa-miR-607, hsa-miR-92b-3p, hsa-miR-604, hsa-miR-181c-5p, hsa-miR-6826-5p, hsa-miR-141-3p, hsa-miR-17-5p, hsa-miR-25-3p, hsa-let-7b-3p, hsa-miR-195-5p, hsa-miR-221-3p, hsa-miR-367-3p,
hsa-let-7b-5p, hsa-miR-615-3p, hsa-miR-146a-5p, hsa-miR-381-3p, hsa-miR-200b-5p, hsa-miR-128-1-5p, hsa-miR-296-3p, hsa-miR-4302, hsa-miR-3680-3p, hsa-miR-548ay-3p, hsa-miR-6076, hsa-miR-1252-3p, hsa-miR-4791, hsa-miR-6797-3p, hsa-miR-4716-3p, hsa-miR-877-3p, hsa-miR-548az-5p, hsa-miR-583, hsa-miR-548n, hsa-miR-324-5p, hsa-miR-548x-3p, hsa-miR-34a-3p, hsa-miR-202-3p, hsa-miR-892b, hsa-miR-19b-3p,
hsa-miR-3162-3p, hsa-miR-490-5p, hsa-miR-378a-3p, hsa-let-7a-5p, hsa-miR-210-3p, hsa-miR-486-3p, hsa-miR-3678-3p, hsa-miR-505-5p, hsa-miR-155-5p, hsa-miR-214-3p, hsa-miR-181a-5p, hsa-miR-92a-1-5p, hsa-miR-30e-5p, hsa-miR-451a, hsa-miR-625-3p, hsa-miR-548c-3p, hsa-miR-18a-5p, hsa-miR-548g-5p, hsa-miR-212-3p, hsa-miR-92a-2-5p, hsa-miR-139-5p, hsa-miR-8485, hsa-miR-5681a, hsa-miR-301a-3p, hsa-miR-103a-3p,
hsa-miR-484, hsa-miR-135b-5p, hsa-miR-106a-5p, hsa-miR-1181, hsa-miR-4678, hsa-miR-1207-5p, hsa-miR-494-3p, hsa-miR-548aw, hsa-miR-135a-5p, hsa-miR-1185-2-3p, hsa-miR-877-5p, hsa-miR-200a-3p, hsa-miR-5681b, hsa-miR-1343-5p, hsa-miR-125a-5p, hsa-miR-3150a-3p, hsa-miR-149-5p, hsa-miR-7159-5p, hsa-miR-624-3p, hsa-let-7c-3p, hsa-miR-656-3p, hsa-miR-9-3p, hsa-miR-744-5p, hsa-miR-320c, hsa-miR-106b-5p,
hsa-miR-548t-3p, hsa-miR-6835-3p, hsa-miR-30a-3p, hsa-miR-126-3p, hsa-miR-9-5p, hsa-miR-561-3p, hsa-miR-23b-3p, hsa-miR-196a-5p, hsa-miR-647, hsa-miR-200b-3p, hsa-miR-4712-5p, hsa-miR-1255a, hsa-miR-410-3p, hsa-miR-26a-5p, hsa-miR-193b-3p, hsa-miR-186-5p, hsa-miR-19a-3p, hsa-miR-1277-5p, hsa-miR-497-5p, hsa-miR-324-3p, hsa-miR-192-5p, hsa-miR-4693-5p, hsa-miR-4305, hsa-miR-4467, hsa-miR-448,
hsa-miR-302a-5p, hsa-miR-4804-3p, hsa-miR-204-5p, hsa-miR-27b-3p, hsa-miR-503-5p, hsa-miR-130a-3p, hsa-miR-301b-3p, hsa-miR-199b-5p, hsa-miR-6763-5p, hsa-miR-206, hsa-miR-590-5p, hsa-miR-3201, hsa-miR-548ae-3p, hsa-miR-1246, hsa-miR-93-5p, hsa-miR-582-5p, hsa-miR-4700-5p, hsa-miR-4666a-3p, hsa-miR-422a, hsa-miR-98-5p, hsa-miR-4325, hsa-miR-20a-5p, hsa-miR-548f-5p, hsa-miR-130b-3p, hsa-miR-200c-3p,
hsa-miR-605-3p, hsa-miR-4261, hsa-miR-329-5p, hsa-miR-424-5p, hsa-miR-181d-5p, hsa-miR-27a-3p, hsa-miR-524-5p, hsa-let-7c-5p, hsa-miR-320b, hsa-miR-3692-3p, hsa-miR-107, hsa-miR-664a-3p, hsa-miR-126-5p, hsa-miR-215-5p, hsa-miR-96-5p, hsa-miR-519c-3p, hsa-miR-183-5p, hsa-miR-99a-5p, hsa-miR-203a-3p, hsa-miR-4262, hsa-miR-1185-1-3p, hsa-miR-548aj-3p, hsa-miR-4509, hsa-miR-505-3p, hsa-miR-3609,
hsa-miR-199a-5p, hsa-miR-6512-5p, hsa-miR-548j-3p, hsa-miR-619-3p, hsa-miR-190a-3p, hsa-miR-2467-5p, hsa-miR-510-5p, hsa-miR-15a-5p, hsa-miR-6889-5p, hsa-miR-92a-3p, hsa-let-7f-2-3p, hsa-miR-548am-3p, hsa-miR-138-5p, hsa-miR-4699-5p, hsa-miR-4495, hsa-miR-33a-5p, hsa-miR-224-5p, hsa-miR-101-5p, hsa-miR-548ac, hsa-miR-196b-5p, hsa-miR-4278, hsa-miR-361-5p, hsa-miR-548ap-3p, hsa-miR-10a-5p, hsa-miR-625-5p,
hsa-miR-15b-5p, hsa-miR-3175, hsa-miR-4464, hsa-miR-518c-3p, hsa-miR-140-5p, hsa-miR-301a-5p, hsa-miR-454-3p, hsa-miR-423-3p, hsa-miR-181b-5p, hsa-miR-449a, hsa-miR-222-3p, hsa-miR-429, hsa-miR-493-3p, hsa-miR-1297, hsa-let-7a-3p, hsa-miR-4799-5p, hsa-miR-548ah-5p, hsa-miR-6809-3p, hsa-miR-646, hsa-miR-4328, hsa-miR-519d-3p, hsa-miR-6732-5p, hsa-miR-10b-5p, hsa-miR-363-3p, hsa-miR-34c-5p,
hsa-miR-4524b-5p, hsa-miR-205-5p, hsa-miR-548aq-3p, hsa-miR-557, hsa-miR-331-3p, hsa-miR-29c-3p, hsa-miR-194-5p, hsa-miR-5007-3p, hsa-miR-4795-3p, hsa-miR-374a-5p, hsa-miR-21-5p, hsa-miR-548x-5p, hsa-miR-199a-3p, hsa-miR-95-5p, hsa-miR-6766-5p, hsa-miR-1229-3p, hsa-miR-144-3p, hsa-miR-30b-5p, hsa-miR-548bb-3p, hsa-miR-198, hsa-miR-450a-2-3p, hsa-miR-300, hsa-miR-17-3p, hsa-miR-376c-3p, hsa-miR-4472,
hsa-miR-100-5p
